# familial isolated trichomegaly

Organism: Caenorhabditis elegans
Source: Alliance of Genome Resources disease annotations
Evidence codes: IEA electronic annotation

An eyelid disease characterized by prolonged anagen phase of the eyelash hairs resulting in extremely long eyelashes that has material basis in homozygous or compound heterozygous mutation in the FGF5 gene on chromosome 4q21.21.

Associated genes (1):
- let-756 (Protein let-756): implicated via orthology, IEA based on FGF5 (Hsa)

Identifier: DOID:0111566
Synonyms: FGF5-RELATED CONDITION; long eyelashes; TCMGLY; trichomegaly
Parent terms: is a autosomal recessive disease; is a hair disease; is a eyelid disease
